Organism: Schizosaccharomyces pombe
Source: Gene Ontology annotations
Aspect: biological process
Evidence codes: IBA biological aspect of ancestor; IEA electronic annotation

Genes annotated directly (4):
- mdm10 (Mdm10/Mdm12/Mmm1 complex subunit Mdm10): involved in, IBA; IEA
- mim2 (protein mim2): involved in, IEA
- mtx1 (metaxin 1): involved in, IBA
- mtx2 (metaxin 1): involved in, IBA

GO term: mitochondrial outer membrane translocase complex assembly
The aggregation, arrangement and bonding together of a set of components to form a mitochondrial outer membrane translocase complex.
Identifier: GO:0070096
Synonyms: mitochondrion outer membrane translocase complex assembly; TOM complex assembly
Parent terms: is a protein-containing complex assembly; part of outer mitochondrial membrane organization
